GOCC_CILIARY_PLASM
Mus musculus, MSigDB 2026.2.Mm, GO cellular component

ciliary plasm

Exact source: GO:0097014

Members (243):
Mdm1 Cfap141 Ribc2 Cfap57 Ccdc13 Rp1 Ccdc63 Septin9 Ssna1 Nme5 Mycbpap Gli1 Prkar2a Ribc1 Spmip11 Spata7 Bbs1 Wdr11 Spag8 Ctsh Efcab6 Dnal4 Cfap91 Enkd1 Dync2h1
Rsph3a Cep162 Rsph6a Cfap276 Stk36 Tekt2 Dync1i2 Dnai7 Spag6 Cenpf Dnhd1 Spag6l Katnip Erich3 Tpgs1 Cfap126 Dnah14 Dzip1l Cfap74 Tubb4b Ccdc96 Cfap52 Cfap161 Pierce1 Ropn1l
Tekt1 Ccdc40 Ccdc17 Ttll6 Tektip1 Dnali1 Gm12695 Dync2i2 Cfap69 Kif17 Dnaaf1 Ttc21b Odad2 Dync2li1 Enkur Rpgrip1l Cfap45 Cfap54 Tmem67 Dnah11 Map1lc3b Spmip9 Dnah7c Cfap36 Dynlt2b
Efhb Dnah17 Ak8 Ift70b Efhc1 Dnah7b Traf3ip1 Dnah5 Mark4 Ttll1 Ttll3 Dnah7a Cfap206 Nme7 Tssk6 Ambra1 Kif9 Rp1l1 Cimip2a Ift80 Dnai2 Prkaca Ift88 Nme9 Atg16l1
Arl3 Clxn Drc1 Wdr35 Efhc2 Ccdc65 Cfap119 Septin7 Gabarap Cfap144 Spmip8 Saxo1 Dnajb13 Saxo4 Tubb4a Cimip2b Nphp1 Rsph3b Dnah9 Odad3 Gli3 Lrrc51 Ccdc113 Dusp3 Ccdc103
Saxo2 Cfap100 Dnai3 Dcdc2a Cimip2c Dnah10 Arl6 Kif19a Nek8 Hydin Tulp3 Spef2 Lca5 Iqub Odad1 Rpgrip1 Cfap73 Spmip10 Pierce2 Rpgr Dnah12 Dnah3 Cyb5d1 Bbs5 Cfap44
Nek4 Pttg1 Cfap65 Spaca9 Mapt Spata4 Odad4 Dynll2 Kifap3 Dnah6 Nubp2 Mak Tekt4 Dnah1 Prkar1a Ccdc66 Ttll10 Dynlt4 Gas8 Togaram1 Ift57 Tektl1 Wdpcp Spef1 Ift140
Arl16 Cfap53 Atg7 Nubp1 Gnat3 Arfgef2 Kif3a Cfap221 Cys1 Cfap210 Ccdc146 Dnah2 Atg5 Lca5l Cfap68 Inpp5e Brwd1 Rsph14 Dnah8 Cfap95 Akap14 Cfap90 Ift70a1 Cfap107 Cfap61
Drc7 Pacrg Gli2 Tuba1a Spag17 Tekt5 Ttll8 Camsap3 Ccdc181 Cfap70 Bbof1 Spag16 Rsph9 Dnal1 Dydc1 Spmip5 Dnai4 Cfap251 Bbs7 Dusp21 Pik3r4 Ccdc39 Atg14 Rsph4a Ccsap
Sptbn5 Septin2 Tekt3 Nme8 Dnai1 Drc3 Cfap77 Rsph1 Cfap20 Cfap300 Usp9x Ift172 Ift70a2 Cfap43 Arl13b B9d2 Mns1 Spmip6
